# TEP1

Organism: Homo sapiens
Source: miEAA, NPInter mature

microRNAs (9):
hsa-miR-28-3p, hsa-miR-2116-3p, hsa-miR-3143, hsa-miR-874-3p, hsa-miR-624-3p, hsa-miR-4317, hsa-miR-4269, hsa-miR-302c-3p, hsa-miR-16-1-3p
